Organism: Homo sapiens
Source: ChEA3 tissue library, colon
Content: genes co-expressed with the factor in samples of this tissue

Co-expressed genes (300):
TYSND1, KAT2A, BRF1, PPP2R3B, PRKRIP1, RPS9, VARS2, SH3GL1P3, ZNF316, CLCN7, TMIE, CCDC187, AXIN1, CARS2, RP11-723O4.6, OPRL1, ZNF862, AC000095.9, ZNF263, RPS19, SLC12A9, ZNF890P, PLA2G4B, RPS4X, GIGYF1,
RPL18, NPEPL1, BRAT1, RPS24, TIGD3, HEXIM2, TAFAZZIN, CCDC78, FAM53A, TEX22, SLC7A6, DOC2GP, CR392000.1, CMTR1, CDAN1, NSUN5P2, RPS18, GMEB2, WIPI2, MAN1B1, ADCK2, RPS10, CTBP1, RPL37, RP3-347M6.1,
DHX34, SUN2, HEXD, RNF220, FBF1, SMARCD3, RPL13A, MEPCE, RAPSN, COX19, EEF1G, LRSAM1, LRP8, RPS17, PACS2, RPL36A, ARHGEF1, AXIN2, THAP11, PPP6R2, AC004985.12, ZFTRAF1, XPC, ST20, PATZ1,
IL27RA, GNMT, SLC26A1, USP21, FRMD8, CA15P1, RP4-583P15.14, ZNRF3, NUDCD3, TUBGCP6, SKAP1, RPL4, TRMT2A, EEF2, P4HTM, TSPEAR, TNK2, NECAB2, ZNF446, RPL31, ATP6V0E2, ZNF740, PCMTD2, ZNF815P, CYP2D7,
SAP25, ZNF746, BAMBI, RP4-583P15.15, KCNB2, OXR1, C15orf62, PCP2, PGGHG, EME2, RPS23, THOC1, NT5M, GTF2IP5, IMPDH1, LRP5L, PLCH2, USP20, PCED1A, MTA1, MBD3, AD000091.3, SELENOO, UBTF, ZNF276,
GNAT3, EML3, RP11-60C6.5, MCM3AP, RP11-815J4.7, AGER, CRISPLD2, SH2B2, RPS25, KRI1, B3GALT6, PLEKHG4, LRRC45, PMS2P3, BIN1, DXO, NSUN5P1, CSNK1G2, PNKP, TYK2, RPL10A, SPOUT1, TARBP1, CARD9, ARFGAP2,
KLK7, ARHGAP4, TMEM86B, RPS11, TGIF2, RP11-496I2.5, ABCA2, H2BC12L, DAGLB, EEF1D, DGKZ, MLLT6, DIDO1, YPEL1, RTN4R, FAM229A, FAM193B, KLHL22, RIMBP3C, CD36, RPS7, RP11-342M1.7, RPL39, ANKRD13D, CIRBP,
LL0XNC01-131B10.2, FITM1, TMEM43, EIF3G, ZNF581, LFNG, PANX2, RPS15A, RPS3, EPHB6, PTPRO, NSUN5, ATF4P4, NOD1, CROCC, CLASRP, RGL2, AIP, RPS3A, MTA2, AKAP8L, RGL4, RPL17P22, RPS12, S100A5,
IRF3, NKX2-5, GTF2I, RASA3, MAD1L1, WDR6, MARK3, HAGHL, F12, NOTUM, ARHGAP45, CCDC154, RPS5, PYGO2, DENND4B, LRRC61, CTC-435M10.3, RP11-728K20.1, RPL38P4, IGFL2, AL513523.1, AL513523.2, RPSAP47, SYTL1, RPS20,
ATXN7L2, ZBED10P, MIB2, TANC1, ACAP3, POLL, WDR81, GTPBP6, RP11-85G20.2, DPP7, TMEM243, GPR15, TMC6, PALS2, DPH7, KRT85, FYN, RGS14, RPLP0, ANXA2R, IRF5, STOX1, DHRS13, TEKTIP1, IFNA1,
RPS6, ZNF202, IL11RA, DDX50, RPS27A, RP11-667F9.1, GPER1, ABCA3, RPL12, ALDH16A1, TSC2, PMS2CL, DEF6, FAM78A, CDK13, RBM38, GSAP, SNRNP70, ALKBH4, FAAP100, RHBDD3, P2RX6P, CDCA7L, TSPAN33, AC007326.9,
RPL29, PPT1, TNRC6C, SPATA13, SKIC2, LPAR2, TXLNA, RASGRP2, RXRB, RP11-1378G18.1, RPL30, RPL19, MSX2, RPSAP61, STAT5B, CD2BP2, RPS14, FLYWCH1, NSMCE3, KRT16, RRAGB, RP4-800G7.2, KIF7, INPP4A, EIF3F

Transcription factor: ZNF783 (zinc finger protein 783)
